Organism: Homo sapiens
Source: Enrichr library Rare Diseases AutoRIF Gene Lists
Set type: genes associated with a disease
Resource: https://amp.pharm.mssm.edu/geneshot/

Genes (28):
- ATR (ATR checkpoint kinase)
- GSTP1 (glutathione S-transferase pi 1)
- CYP2E1 (cytochrome P450 family 2 subfamily E member 1)
- FST (follistatin)
- GSTT1 (glutathione S-transferase theta 1)
- IL10 (interleukin 10)
- ITCH (itchy E3 ubiquitin protein ligase)
- CCK (cholecystokinin)
- NGF (nerve growth factor)
- MPO (myeloperoxidase)
- ADH5 (alcohol dehydrogenase 5 (class III), chi polypeptide)
- MAL (mal, T cell differentiation protein (MAL blood group))
- CASP3 (caspase 3)
- BAD (BCL2 associated agonist of cell death)
- GSTM1 (glutathione S-transferase mu 1)
- CALB1 (calbindin 1)
- FANCD2 (FA complementation group D2)
- SIRT1 (sirtuin 1)
- TSLP (thymic stromal lymphopoietin)
- XRCC1 (X-ray repair cross complementing 1)
- VIT (vitrin)
- PARP1 (poly(ADP-ribose) polymerase 1)
- PON1 (paraoxonase 1)
- CD19 (CD19 molecule)
- TNF (tumor necrosis factor)
- REN (renin)
- BRCA2 (BRCA2 DNA repair associated)
- BAX (BCL2 associated X, apoptosis regulator)

Gene set: Formaldehyde poisoning
